Organism: Pseudomonas aeruginosa PAO1
Source: Gene Ontology annotations
Aspect: molecular function
Evidence codes: IBA biological aspect of ancestor; IEA electronic annotation

Genes annotated directly (1):
- argG: enables, IEA; IBA

GO term: argininosuccinate synthase activity
Catalysis of the reaction: ATP + L-citrulline + L-aspartate = AMP + diphosphate + (N(omega)-L-arginino)succinate.
Identifier: GO:0004055
Parent terms: is a ligase activity, forming carbon-nitrogen bonds
